Organism: Homo sapiens
Source: Human Phenotype Ontology gene annotations

Genes with this phenotype in their diseases (2):
- INSR (insulin receptor): Donohue syndrome (ORPHA:508, occasional); Rabson-Mendenhall syndrome (ORPHA:769, frequent)
- MID1 (midline 1): Opitz GBBB syndrome (ORPHA:2745, occasional)

Further genes annotated to more specific terms (9):
- AKT1 (AKT serine/threonine kinase 1)
- CYB5A (cytochrome b5 type A)
- CYP17A1 (cytochrome P450 family 17 subfamily A member 1)
- CYP19A1 (cytochrome P450 family 19 subfamily A member 1)
- ESR1 (estrogen receptor 1)
- FSHR (follicle stimulating hormone receptor)
- POR (cytochrome p450 oxidoreductase)
- PTEN (phosphatase and tensin homolog)
- STK11 (serine/threonine kinase 11)

Phenotype: Enlarged ovaries
Identifier: HP:0100879
Parent terms: is a Abnormal ovarian morphology
Child terms with annotated genes: Enlarged polycystic ovaries (9)
